Organism: Arabidopsis thaliana
Source: Gene Ontology annotations
Aspect: biological process
Evidence codes: IEA electronic annotation; IMP mutant phenotype

Genes annotated directly (4):
- IDD1 (C2H2-like zinc finger protein): acts upstream of or within, IMP PMID:21571950 | involved in, IMP PMID:25035403
- SLY2 (F-box family protein): acts upstream of or within, IMP PMID:15161962 | involved in, IEA
- SLY1 (F-box family protein): involved in, IEA
- IDD2 (indeterminate(ID)-domain 2): involved in, IMP PMID:25035403

Further genes annotated to more specific terms (16):
WSIP2 AGF1 RHC1A GAI RGA1 RGL1 CGA1 RGL2 GNC HAI2 SHI MGP NTL8 GCR1 AT3G19100 SPY

GO term: regulation of gibberellic acid mediated signaling pathway
Any process that modulates the frequency, rate or extent of gibberellic acid mediated signaling.
Identifier: GO:0009937
Synonyms: regulation of gibberellic acid mediated signalling
Parent terms: is a regulation of signal transduction
Regulates: regulates gibberellic acid mediated signaling pathway
Child terms with annotated genes: negative regulation of gibberellic acid mediated signaling pathway (12); positive regulation of gibberellic acid mediated signaling pathway (6)
